negative regulation of Notch signaling pathway (GO:0045746)
Caenorhabditis elegans, WormEnrichr library GO Biological Process GeneRIF Predicted zscore

Set type: genes predicted for the term from their co-expression with genes already linked to it

Genes (200):
agr-1, ani-1, apr-1, atg-2, athp-2, attf-5, baz-2, bbs-9, bet-2, bltp-2, brf-1, C02F12.8, C04A11.2, C06A5.3, C06B8.7, C06E7.88, C17E4.20, C18D11.7, C27C12.4, C29A12.6, C41D11.3, C44H9.7, C49F5.13, C50F2.2, cam-1,
capg-1, cbp-1, ccar-1, cdc-14, cdh-3, cdh-4, ced-5, ceh-22, ceh-44, ces-1, cfp-1, chd-1, chd-7, citk-1, citk-2, cnt-2, coh-1, csb-1, ctf-4, cutl-13, cutl-9, daf-19, dcap-2, dip-2, dma-1,
dpy-21, dpy-22, dsh-2, dsl-6, dyf-1, ebax-1, efn-4, egl-27, ehn-3, emb-5, epg-7, eyg-1, F12F6.1, F13E9.11, F14B4.1, F21H7.3, F25B4.3, F26E4.7, F33H2.8, F48F7.3, F54B3.1, F54E2.2, F59B2.8, F59B2.9, fbxc-20,
fcd-2, gei-6, gldi-3, gldr-2, gon-4, gtnt-51, hcp-6, him-1, hlh-13, hmp-1, hmr-1, hsr-9, inx-7, isw-1, jhdm-1, K02E10.6, kin-18, kle-2, lat-1, let-19, let-418, let-502, let-526, let-765, lex-1,
lim-7, lin-13, lin-49, lrp-2, lsd-1, lsy-12, mbk-2, mcm-7, mel-11, mes-4, mig-38, mix-1, mksr-1, mksr-2, mrck-1, mtk-1, mtm-3, mys-4, nhr-194, noca-1, nphp-1, npp-10, osm-6, panl-3, patr-1,
pbrm-1, phlp-2, picc-1, pqe-1, pqn-65, pqn-87, prp-8, R01H2.8, R07E5.17, R12B2.2, rad-54.L2, rbr-2, rgs-5, ric-8, rif-1.1, rig-4, rin-1, sax-7, sdc-1, sdc-3, set-16, set-20, set-21, sfrp-1, sftb-1,
sin-3, smc-3, smc-4, smk-1, smrd-1, snx-27, spr-4, srgp-1, ssl-1, sur-2, swsn-4, swsn-7, swsn-9, T05A7.11, T11G6.5, taf-1, tag-30, tam-1, tctn-1, ten-1, tftc-3, tim-1, tlk-1, tmem-231, tol-1,
top-1, top-2, tres-1, trr-1, ubr-5, unc-40, vab-1, wapl-1, wdr-20, wnk-1, Y105C5A.14, Y105E8A.34, Y23H5B.8, Y34B4A.2, Y40A1A.3, Y41D4B.6, Y42H9AR.4, Y51H7C.12, Y71F9AR.2, ZC13.1, ZC449.2, zen-4, ZK512.1, ZK792.7, ZK813.6
